Floating-Harbor syndrome
Rattus norvegicus, Rat Genome Database disease ontology annotations

A syndrome characterized by growth retardation, proportionate short stature, delayed bone age, delayed speech development and facial features including triangular shape, deep-set eyes, long eyelashes, bulbous nose, wide columella, short philtrum, and thin lips that has material basis in heterozygous mutation in the SRCAP gene on chromosome 16p11.2.

Identifier: DOID:0111358
Synonyms: FLHS; Leisti-Hollander-Rimoin syndrome; Pelletier-Leisti syndrome
Parent terms: is a autosomal dominant disease; is a ventricular septal defect; is a syndrome; is a Growth Disorders; is a Multiple Abnormalities; is a Craniofacial Abnormalities
Evidence codes: ISO sequence orthology

Genes annotated directly (2):
- Srcap (Snf2-related CREBBP activator protein): ISO from CTD; ISO from OMIM; ISO from ClinVar PMID:11522779
- Ncdn (neurochondrin): ISO from ClinVar PMID:25741868
